negative regulation of cell maturation
Homo sapiens, Harmonizome dataset GO Biological Process Annotations 2015

Any process that stops, prevents or reduces the frequency, rate or extent of cell maturation. (Gene Ontology, GO_1903430)

Link: http://amigo.geneontology.org/amigo/term/GO:1903430
Set type: biological process

Genes (7):
- GSK3B (glycogen synthase kinase 3 beta)
- GAL (galanin and GMAP prepropeptide)
- NPR2 (natriuretic peptide receptor 2)
- TBX6 (T-box transcription factor 6)
- NPPC (natriuretic peptide C)
- WEE2 (WEE2 oocyte meiosis inhibiting kinase)
- EDNRB (endothelin receptor type B)
